Gene class: Elevated expression in Proximal tubule cells (cell type) (part 1 of 2)
Species: Homo sapiens
Database: Human Protein Atlas

Genes (919):
- A1CF: (cell type enhanced, 74.9 nCPM)
- A4GALT: (cell type enhanced, 58.5 nCPM)
- AATF: (cell type enhanced, 88.5 nCPM)
- ABCC4: (cell type enhanced, 323.3 nCPM)
- ABCC6: (cell type enriched, 143.0 nCPM)
- ABHD6: (cell type enhanced, 158.7 nCPM)
- ABLIM3: (cell type enhanced, 143.0 nCPM)
- ABO: (cell type enhanced, 59.1 nCPM)
- AC005726.1: (cell type enriched, 98.7 nCPM)
- AC011043.1: (cell type enhanced, 17.4 nCPM)
- ACADL: (cell type enhanced, 82.7 nCPM)
- ACBD4 (acyl-CoA binding domain containing 4): (cell type enhanced, 39.6 nCPM)
- ACE2 (angiotensin converting enzyme 2): (cell type enhanced, 54.4 nCPM)
- ACMSD: (group enriched, 388.4 nCPM)
- ACO1: (cell type enhanced, 177.5 nCPM)
- ACOT4: (cell type enhanced, 1.0 nCPM)
- ACOT6: (cell type enhanced, 5.8 nCPM)
- ACOX2: (cell type enhanced, 31.1 nCPM)
- ACSF2: (cell type enhanced, 467.1 nCPM)
- ACSM2A: (group enriched, 2397.3 nCPM)
- ACSM2B: (group enriched, 2116.1 nCPM)
- ACSM3 (acyl-CoA synthetase medium chain family member 3): (cell type enhanced, 318.7 nCPM)
- ACTN4 (actinin alpha 4): (cell type enhanced, 261.0 nCPM)
- ACVR1: (cell type enhanced, 222.5 nCPM)
- ADAMTS13: (cell type enhanced, 10.7 nCPM)
- ADAMTS16: (cell type enhanced, 55.3 nCPM)
- ADHFE1 (alcohol dehydrogenase iron containing 1): (cell type enhanced, 63.9 nCPM)
- ADM2: (cell type enhanced, 8.6 nCPM)
- ADRA1B: (cell type enhanced, 73.8 nCPM)
- AFM: (group enriched, 123.2 nCPM)
- AFMID: (cell type enhanced, 250.1 nCPM)
- AGAP4 (ArfGAP with GTPase domain, ankyrin repeat and PH domain 4): (cell type enhanced, 51.3 nCPM)
- AGAP5: (cell type enhanced, 16.6 nCPM)
- AGAP6: (cell type enhanced, 39.8 nCPM)
- AGAP9 (ArfGAP with GTPase domain, ankyrin repeat and PH domain 9): (cell type enhanced, 51.1 nCPM)
- AGMAT: (cell type enhanced, 46.0 nCPM)
- AGMO: (cell type enhanced, 204.2 nCPM)
- AGPAT5: (cell type enhanced, 104.3 nCPM)
- AGRN: (cell type enhanced, 39.3 nCPM)
- AGXT2: (group enriched, 417.4 nCPM)
- AJAP1: (cell type enhanced, 52.7 nCPM)
- AK4: (cell type enhanced, 449.3 nCPM)
- AL354822.1: (cell type enhanced, 6.8 nCPM)
- ALDH1L1: (cell type enhanced, 316.1 nCPM)
- ALDH6A1 (aldehyde dehydrogenase 6 family member A1): (cell type enhanced, 141.5 nCPM)
- ALDH8A1: (cell type enhanced, 81.5 nCPM)
- ALKBH6: (cell type enhanced, 3.8 nCPM)
- ALLC: (cell type enhanced, 13.6 nCPM)
- ALPK2: (group enriched, 223.6 nCPM)
- AMOTL2: (cell type enhanced, 29.7 nCPM)
- ANAPC10: (cell type enhanced, 73.5 nCPM)
- ANKDD1B: (cell type enhanced, 56.2 nCPM)
- ANKRD45: (cell type enhanced, 3.2 nCPM)
- ANKS4B: (cell type enriched, 40.7 nCPM)
- ANO9: (cell type enhanced, 34.2 nCPM)
- AP2A2 (adaptor related protein complex 2 subunit alpha 2): (cell type enhanced, 209.0 nCPM)
- ARHGAP11B: (cell type enhanced, 3.7 nCPM)
- ARHGAP17: (cell type enhanced, 73.8 nCPM)
- ARHGAP27: (cell type enhanced, 32.8 nCPM)
- ARHGAP6: (cell type enhanced, 789.2 nCPM)
- ARHGEF28: (cell type enhanced, 444.5 nCPM)
- ARHGEF35: (cell type enhanced, 3.4 nCPM)
- ARHGEF5: (cell type enhanced, 12.8 nCPM)
- ARL17A: (cell type enhanced, 29.0 nCPM)
- ARMCX5: (group enriched, 4.7 nCPM)
- ARSB: (cell type enhanced, 232.8 nCPM)
- ARSF: (cell type enhanced, 38.3 nCPM)
- ARSI: (cell type enhanced, 34.7 nCPM)
- ASAP3: (cell type enhanced, 43.0 nCPM)
- ASB13: (cell type enhanced, 55.7 nCPM)
- ASPA: (cell type enhanced, 177.5 nCPM)
- ASS1: (cell type enhanced, 453.0 nCPM)
- ATAT1: (cell type enhanced, 19.7 nCPM)
- ATF6B: (cell type enhanced, 28.2 nCPM)
- ATXN7L1: (cell type enhanced, 372.2 nCPM)
- B3GALNT2: (cell type enhanced, 37.4 nCPM)
- BBOX1: (cell type enhanced, 350.2 nCPM)
- BCAR1 (BCAR1 scaffold protein, Cas family member): (cell type enhanced, 58.2 nCPM)
- BDH1: (cell type enhanced, 32.4 nCPM)
- BDP1: (cell type enhanced, 196.7 nCPM)
- BFAR: (cell type enhanced, 49.8 nCPM)
- BHMT: (cell type enhanced, 420.8 nCPM)
- BHMT2: (cell type enhanced, 315.7 nCPM)
- BICC1: (cell type enhanced, 1981.2 nCPM)
- BICDL1: (cell type enhanced, 404.2 nCPM)
- BLID: (cell type enriched, 1.2 nCPM)
- BNC2: (cell type enhanced, 1190.8 nCPM)
- BORCS5: (cell type enhanced, 33.8 nCPM)
- BORCS8-MEF2B: (group enriched, 7.7 nCPM)
- BTBD7: (cell type enhanced, 211.6 nCPM)
- C10orf67 (chromosome 10 open reading frame 67): (cell type enhanced, 44.3 nCPM)
- C1RL: (cell type enhanced, 47.4 nCPM)
- C2: (cell type enhanced, 11.3 nCPM)
- C6orf47: (cell type enhanced, 3.9 nCPM)
- CACFD1: (cell type enhanced, 11.6 nCPM)
- CACNA1E: (cell type enhanced, 248.2 nCPM)
- CALCB: (cell type enhanced, 54.3 nCPM)
- CAPN12: (cell type enriched, 133.8 nCPM)
- CARD10: (cell type enhanced, 23.5 nCPM)
- CASP8AP2: (cell type enhanced, 44.6 nCPM)
- CATSPERB: (cell type enhanced, 19.6 nCPM)
- CC2D1A: (cell type enhanced, 21.6 nCPM)
- CCDC125: (cell type enhanced, 54.4 nCPM)
- CCDC13: (cell type enhanced, 5.7 nCPM)
- CCDC180: (cell type enhanced, 17.4 nCPM)
- CCDC198: (cell type enhanced, 451.0 nCPM)
- CCDC30: (cell type enhanced, 298.1 nCPM)
- CCDC71L: (cell type enhanced, 2.1 nCPM)
- CCR6: (cell type enhanced, 2.6 nCPM)
- CDH16: (cell type enhanced, 88.7 nCPM)
- CDH6: (cell type enhanced, 418.8 nCPM)
- CDH9: (group enriched, 357.4 nCPM)
- CDHR3: (cell type enhanced, 357.0 nCPM)
- CDHR5: (group enriched, 92.0 nCPM)
- CDIP1: (cell type enhanced, 31.7 nCPM)
- CDK10: (cell type enhanced, 102.5 nCPM)
- CDK3: (cell type enhanced, 12.4 nCPM)
- CDKL1 (cyclin dependent kinase like 1): (cell type enhanced, 165.2 nCPM)
- CDKL3: (cell type enhanced, 37.4 nCPM)
- CDR2: (cell type enhanced, 279.7 nCPM)
- CELSR1: (cell type enhanced, 159.4 nCPM)
- CENATAC: (cell type enhanced, 67.9 nCPM)
- CEP43: (cell type enhanced, 110.0 nCPM)
- CEP63: (cell type enhanced, 42.6 nCPM)
- CES3: (cell type enhanced, 55.4 nCPM)
- CGNL1: (cell type enhanced, 512.0 nCPM)
- CHAD: (cell type enhanced, 9.4 nCPM)
- CHD1L: (cell type enhanced, 37.9 nCPM)
- CHDH: (cell type enhanced, 132.8 nCPM)
- CHRFAM7A: (group enriched, 2.0 nCPM)
- CHRNA4: (cell type enhanced, 24.7 nCPM)
- CHRNB1: (cell type enhanced, 2.0 nCPM)
- CHTF8: (cell type enhanced, 47.3 nCPM)
- CLCN5: (cell type enhanced, 173.6 nCPM)
- CLDN10: (cell type enhanced, 549.1 nCPM)
- CLDN12: (cell type enhanced, 44.7 nCPM)
- CLEC18A: (cell type enhanced, 12.6 nCPM)
- CLEC18B (C-type lectin domain family 18 member B): (cell type enhanced, 20.2 nCPM)
- CLEC18C: (cell type enhanced, 30.6 nCPM)
- CLK2: (cell type enhanced, 25.4 nCPM)
- CLRN3: (cell type enhanced, 31.1 nCPM)
- CLSTN2: (cell type enhanced, 284.9 nCPM)
- CLSTN3: (cell type enhanced, 38.3 nCPM)
- CLTRN (collectrin, amino acid transport regulator): (cell type enhanced, 53.2 nCPM)
- CLUH: (cell type enhanced, 94.5 nCPM)
- CMBL: (cell type enhanced, 117.1 nCPM)
- CMTR2: (cell type enhanced, 24.6 nCPM)
- CNKSR3: (cell type enhanced, 559.3 nCPM)
- CNTNAP3B: (cell type enhanced, 448.3 nCPM)
- CNTNAP4: (cell type enhanced, 1.3 nCPM)
- COG5: (cell type enhanced, 166.7 nCPM)
- COL18A1: (cell type enhanced, 296.4 nCPM)
- COL19A1: (cell type enhanced, 214.7 nCPM)
- COL27A1 (collagen type XXVII alpha 1 chain): (cell type enhanced, 274.9 nCPM)
- COQ8A: (cell type enhanced, 39.5 nCPM)
- COX15: (cell type enhanced, 20.5 nCPM)
- CPM: (cell type enhanced, 716.8 nCPM)
- CPNE6: (cell type enhanced, 25.6 nCPM)
- CRELD1: (cell type enhanced, 15.8 nCPM)
- CRK: (cell type enhanced, 69.2 nCPM)
- CRLS1: (cell type enhanced, 87.1 nCPM)
- CRYL1: (cell type enhanced, 573.0 nCPM)
- CRYM: (cell type enhanced, 44.3 nCPM)
- CSDC2: (cell type enhanced, 40.7 nCPM)
- CTAGE1: (group enriched, 6.7 nCPM)
- CTIF: (cell type enhanced, 68.1 nCPM)
- CTSO: (cell type enhanced, 11.9 nCPM)
- CTTN: (cell type enhanced, 100.3 nCPM)
- CTTNBP2: (cell type enhanced, 290.3 nCPM)
- CTXN3: (cell type enhanced, 2.8 nCPM)
- CUBN: (group enriched, 2874.4 nCPM)
- CYP21A2: (cell type enhanced, 6.4 nCPM)
- CYP24A1: (cell type enhanced, 23.3 nCPM)
- CYP27B1: (cell type enhanced, 7.2 nCPM)
- CYP3A5: (cell type enhanced, 603.7 nCPM)
- CYS1: (cell type enhanced, 78.8 nCPM)
- D2HGDH: (cell type enhanced, 180.8 nCPM)
- DCAF7: (cell type enhanced, 89.3 nCPM)
- DCDC2: (cell type enhanced, 415.6 nCPM)
- DCP1B: (cell type enhanced, 41.3 nCPM)
- DDC: (cell type enhanced, 16.3 nCPM)
- DDTL: (cell type enhanced, 1.5 nCPM)
- DDX51: (cell type enhanced, 10.6 nCPM)
- DECR2: (cell type enhanced, 24.9 nCPM)
- DEMA1: (cell type enhanced, 17.6 nCPM)
- DENND11: (cell type enhanced, 46.5 nCPM)
- DET1: (cell type enhanced, 20.1 nCPM)
- DHFR: (cell type enhanced, 882.7 nCPM)
- DHRS4L2: (cell type enhanced, 27.0 nCPM)
- DHTKD1: (cell type enhanced, 180.3 nCPM)
- DIO1: (group enriched, 81.2 nCPM)
- DIP2C: (cell type enhanced, 742.6 nCPM)
- DIXDC1: (cell type enhanced, 235.5 nCPM)
- DLG5: (cell type enhanced, 55.0 nCPM)
- DMGDH: (cell type enhanced, 229.9 nCPM)
- DNAAF4: (cell type enhanced, 56.3 nCPM)
- DNAJC22 (DnaJ heat shock protein family (Hsp40) member C22): (cell type enhanced, 27.3 nCPM)
- DNAJC28: (cell type enhanced, 4.4 nCPM)
- DNM1: (cell type enhanced, 141.6 nCPM)
- DPYS: (group enriched, 389.5 nCPM)
- DSCAML1: (cell type enhanced, 340.7 nCPM)
- DSEL: (cell type enhanced, 15.4 nCPM)
- DTX2: (cell type enhanced, 35.9 nCPM)
- DUS4L: (cell type enhanced, 8.2 nCPM)
- DUSP16: (cell type enhanced, 73.6 nCPM)
- DYRK1B: (cell type enhanced, 15.2 nCPM)
- EBNA1BP2: (cell type enhanced, 388.7 nCPM)
- EBP: (cell type enhanced, 11.2 nCPM)
- EDAR: (cell type enhanced, 21.6 nCPM)
- EEF2K (eukaryotic elongation factor 2 kinase): (cell type enhanced, 40.8 nCPM)
- EEFSEC: (cell type enhanced, 113.6 nCPM)
- EGLN1: (cell type enhanced, 72.1 nCPM)
- EHHADH: (cell type enhanced, 271.5 nCPM)
- EIF4E3: (cell type enhanced, 19.3 nCPM)
- ELFN2: (group enriched, 16.0 nCPM)
- ENAM: (cell type enhanced, 3.9 nCPM)
- ENPEP: (group enriched, 455.1 nCPM)
- ENPP3: (cell type enhanced, 148.6 nCPM)
- ENPP6: (group enriched, 118.1 nCPM)
- ENSG00000249967: (cell type enhanced, 28.3 nCPM)
- ENSG00000250349: (group enriched, 30.4 nCPM)
- ENSG00000251357: (cell type enhanced, 6.2 nCPM)
- ENSG00000254692: (group enriched, 18.7 nCPM)
- ENSG00000259066: (cell type enhanced, 4.3 nCPM)
- ENSG00000259371: (group enriched, 2.5 nCPM)
- ENSG00000261130: (cell type enhanced, 1.2 nCPM)
- ENSG00000264668: (cell type enhanced, 5.3 nCPM)
- ENSG00000267179: (cell type enhanced, 9.0 nCPM)
- ENSG00000269547: (cell type enhanced, 11.3 nCPM)
- ENSG00000270249: (cell type enhanced, 1.4 nCPM)
- ENSG00000272297: (group enriched, 41.7 nCPM)
- ENSG00000281039: (cell type enhanced, 52.3 nCPM)
- ENSG00000283201: (cell type enhanced, 13.6 nCPM)
- ENSG00000283809: (cell type enhanced, 6.0 nCPM)
- ENSG00000284057: (cell type enhanced, 14.7 nCPM)
- ENSG00000285253: (cell type enhanced, 42.1 nCPM)
- ENSG00000285330: (cell type enhanced, 21.2 nCPM)
- ENTPD5: (cell type enhanced, 114.1 nCPM)
- ENTREP2: (cell type enhanced, 163.4 nCPM)
- ENTREP3: (cell type enhanced, 5.4 nCPM)
- EPB41L3 (erythrocyte membrane protein band 4.1 like 3): (cell type enhanced, 557.9 nCPM)
- EPHA1: (cell type enhanced, 3.6 nCPM)
- EPHA7 (EPH receptor A7): (cell type enhanced, 201.7 nCPM)
- EPHX2: (cell type enhanced, 139.8 nCPM)
- ERRFI1: (cell type enhanced, 984.2 nCPM)
- ESPN: (cell type enhanced, 121.5 nCPM)
- EVA1A: (cell type enhanced, 201.0 nCPM)
- EVC: (cell type enhanced, 162.8 nCPM)
- EVC2: (cell type enhanced, 58.9 nCPM)
- EVPLL: (cell type enhanced, 1.8 nCPM)
- EXOC3L4: (cell type enhanced, 44.9 nCPM)
- F11: (cell type enhanced, 17.9 nCPM)
- FAM20C: (cell type enhanced, 212.9 nCPM)
- FAM220A: (cell type enhanced, 3.9 nCPM)
- FAM50B (family with sequence similarity 50 member B): (cell type enhanced, 1.2 nCPM)
- FAM86B1: (cell type enhanced, 3.8 nCPM)
- FAN1 (FANCD2 and FANCI associated nuclease 1): (cell type enhanced, 36.1 nCPM)
- FARP1: (cell type enhanced, 1116.2 nCPM)
- FBXO17: (cell type enhanced, 113.2 nCPM)
- FCAMR (Fc alpha and mu receptor): (group enriched, 10.9 nCPM)
- FGD5: (cell type enhanced, 71.7 nCPM)
- FGFR3: (cell type enhanced, 123.8 nCPM)
- FGFR4: (cell type enhanced, 40.7 nCPM)
- FGGY: (cell type enhanced, 778.6 nCPM)
- FHIT: (cell type enhanced, 2734.2 nCPM)
- FHOD3 (formin homology 2 domain containing 3): (cell type enhanced, 788.3 nCPM)
- FIGNL2: (cell type enhanced, 43.3 nCPM)
- FITM1: (cell type enhanced, 1.1 nCPM)
- FKBP5: (cell type enhanced, 1851.2 nCPM)
- FLVCR2: (cell type enhanced, 72.8 nCPM)
- FMO1: (cell type enhanced, 89.5 nCPM)
- FMO4: (cell type enhanced, 120.9 nCPM)
- FN3K: (cell type enhanced, 73.1 nCPM)
- FRAS1: (cell type enhanced, 870.9 nCPM)
- FREM2: (cell type enhanced, 134.6 nCPM)
- FRK (fyn related Src family tyrosine kinase): (cell type enhanced, 139.2 nCPM)
- FRMD3: (cell type enhanced, 367.1 nCPM)
- FTCD: (cell type enhanced, 507.4 nCPM)
- FUT6: (cell type enhanced, 129.1 nCPM)
- GAL3ST2: (cell type enhanced, 3.5 nCPM)
- GALNT14: (cell type enhanced, 656.4 nCPM)
- GALNT18: (cell type enhanced, 443.8 nCPM)
- GALNT9: (cell type enhanced, 6.0 nCPM)
- GBA1: (cell type enhanced, 16.4 nCPM)
- GCNT2: (group enriched, 163.1 nCPM)
- GDF7: (cell type enhanced, 20.8 nCPM)
- GGACT: (cell type enhanced, 41.9 nCPM)
- GGT1 (gamma-glutamyltransferase 1): (cell type enhanced, 128.8 nCPM)
- GIPC2: (cell type enhanced, 201.7 nCPM)
- GLDC: (cell type enhanced, 171.0 nCPM)
- GLIS1: (cell type enriched, 319.8 nCPM)
- GLIS2: (cell type enhanced, 35.6 nCPM)
- GLP1R: (cell type enhanced, 5.7 nCPM)
- GLS2: (group enriched, 3.1 nCPM)
- GLUD2: (cell type enhanced, 2.9 nCPM)
- GLYAT: (cell type enhanced, 460.3 nCPM)
- GLYATL1: (group enriched, 110.7 nCPM)
- GOLGA6L4: (cell type enhanced, 7.5 nCPM)
- GOLGA6L9: (cell type enhanced, 6.0 nCPM)
- GOLGA8M: (cell type enhanced, 9.5 nCPM)
- GOLGA8N: (cell type enhanced, 7.6 nCPM)
- GPC4: (cell type enhanced, 155.6 nCPM)
- GPD1: (cell type enhanced, 36.2 nCPM)
- GPR135 (G protein-coupled receptor 135): (cell type enhanced, 85.0 nCPM)
- GPR155 (G protein-coupled receptor 155): (cell type enhanced, 186.4 nCPM)
- GPRASP1: (cell type enhanced, 11.1 nCPM)
- GPRASP3: (cell type enhanced, 16.2 nCPM)
- GPT: (cell type enhanced, 45.5 nCPM)
- GPX3: (cell type enhanced, 1426.1 nCPM)
- GRAMD1B: (cell type enhanced, 975.5 nCPM)
- GSTT2B: (cell type enhanced, 3.8 nCPM)
- GTF2H1 (general transcription factor IIH subunit 1): (cell type enhanced, 45.1 nCPM)
- GTF2H2: (cell type enhanced, 24.3 nCPM)
- GTF2H2C: (cell type enhanced, 28.6 nCPM)
- GTF2IRD2: (cell type enhanced, 31.9 nCPM)
- GYS2: (cell type enhanced, 2.1 nCPM)
- HAO2: (group enriched, 109.7 nCPM)
- HAPLN4: (group enriched, 3.1 nCPM)
- HAVCR1: (cell type enriched, 70.5 nCPM)
- HAVCR2: (group enriched, 61.1 nCPM)
- HCN3: (cell type enhanced, 6.2 nCPM)
- HDAC6: (cell type enhanced, 77.4 nCPM)
- HDAC8 (histone deacetylase 8): (cell type enhanced, 236.4 nCPM)
- HECW1: (cell type enhanced, 279.1 nCPM)
- HERC2: (cell type enhanced, 217.1 nCPM)
- HGD: (cell type enhanced, 185.9 nCPM)
- HHAT: (cell type enhanced, 31.8 nCPM)
- HIGD1C (HIG1 hypoxia inducible domain family member 1C): (cell type enhanced, 2.2 nCPM)
- HILPDA: (cell type enhanced, 4.0 nCPM)
- HNF1A: (cell type enhanced, 66.4 nCPM)
- HNF1B: (group enriched, 132.2 nCPM)
- HNF4A: (cell type enhanced, 216.9 nCPM)
- HNF4G: (cell type enhanced, 156.0 nCPM)
- HNRNPA1L2: (cell type enhanced, 3.0 nCPM)
- HNRNPL: (cell type enhanced, 57.7 nCPM)
- HOXC4: (cell type enhanced, 18.0 nCPM)
- HPN: (cell type enhanced, 451.8 nCPM)
- HPS1: (cell type enhanced, 20.9 nCPM)
- HSD17B14: (cell type enhanced, 85.5 nCPM)
- HSF1: (cell type enhanced, 34.1 nCPM)
- IBTK: (cell type enhanced, 83.0 nCPM)
- IFRD1: (cell type enhanced, 59.1 nCPM)
- IGF1R: (cell type enhanced, 1339.2 nCPM)
- IGF2BP1: (cell type enhanced, 15.0 nCPM)
- IL11RA: (cell type enhanced, 17.2 nCPM)
- IL17RC (interleukin 17 receptor C): (cell type enhanced, 23.8 nCPM)
- IL17RD: (cell type enhanced, 37.7 nCPM)
- IL6R: (cell type enhanced, 305.2 nCPM)
- INO80D (INO80 complex subunit D): (cell type enhanced, 139.7 nCPM)
- INTS3: (cell type enhanced, 83.2 nCPM)
- IP6K3: (group enriched, 42.6 nCPM)
- IPCEF1 (interaction protein for cytohesin exchange factors 1): (cell type enhanced, 66.4 nCPM)
- IPO4: (cell type enhanced, 1.5 nCPM)
- IQANK1: (cell type enhanced, 10.0 nCPM)
- IQSEC3: (group enriched, 32.2 nCPM)
- IRF6: (cell type enhanced, 7.0 nCPM)
- ITCH: (cell type enhanced, 258.0 nCPM)
- ITGB6: (cell type enhanced, 129.6 nCPM)
- ITPK1 (inositol-tetrakisphosphate 1-kinase): (cell type enhanced, 64.1 nCPM)
- IYD: (cell type enhanced, 99.3 nCPM)
- KANSL1: (cell type enhanced, 463.7 nCPM)
- KAT6B: (cell type enhanced, 166.9 nCPM)
- KBTBD11: (cell type enhanced, 31.2 nCPM)
- KCNC3 (potassium voltage-gated channel subfamily C member 3): (cell type enhanced, 61.5 nCPM)
- KCNH6 (potassium voltage-gated channel subfamily H member 6): (cell type enhanced, 95.4 nCPM)
- KCNJ15: (group enriched, 1013.7 nCPM)
- KCNJ16: (cell type enhanced, 680.6 nCPM)
- KCNK10: (cell type enhanced, 22.6 nCPM)
- KCNK5: (cell type enhanced, 353.7 nCPM)
- KCP: (cell type enhanced, 54.3 nCPM)
- KCTD11: (cell type enhanced, 1.3 nCPM)
- KCTD16: (cell type enhanced, 141.4 nCPM)
- KIAA1549: (cell type enhanced, 318.7 nCPM)
- KIF12: (cell type enhanced, 215.2 nCPM)
- KIF26B: (cell type enhanced, 215.0 nCPM)
- KIFC2: (cell type enhanced, 63.5 nCPM)
- KIFC3: (cell type enhanced, 402.6 nCPM)
- KL: (cell type enhanced, 98.5 nCPM)
- KLF13: (cell type enhanced, 96.2 nCPM)
- KLF15: (cell type enhanced, 56.6 nCPM)
- KLHDC7A: (cell type enhanced, 6.8 nCPM)
- KLKB1: (cell type enhanced, 75.8 nCPM)
- KLRG2 (killer cell lectin like receptor G2): (cell type enhanced, 33.1 nCPM)
- KRIT1: (group enriched, 111.3 nCPM)
- KYAT1: (cell type enhanced, 29.6 nCPM)
- L2HGDH: (cell type enhanced, 118.2 nCPM)
- L3MBTL1: (cell type enhanced, 22.1 nCPM)
- L3MBTL4: (cell type enhanced, 964.4 nCPM)
- LAT: (cell type enhanced, 11.4 nCPM)
- LENG8: (cell type enhanced, 113.7 nCPM)
- LGSN: (cell type enhanced, 12.6 nCPM)
- LIN52: (cell type enhanced, 333.2 nCPM)
- LINC02210-CRHR1: (group enriched, 14.0 nCPM)
- LINGO1: (cell type enhanced, 281.4 nCPM)
- LONRF1: (cell type enhanced, 43.1 nCPM)
- LPA: (cell type enhanced, 18.7 nCPM)
- LPIN3: (cell type enhanced, 86.9 nCPM)
- LRMDA: (cell type enhanced, 2352.3 nCPM)
- LRP11: (cell type enhanced, 17.6 nCPM)
- LRP2: (cell type enriched, 1481.7 nCPM)
- LRP6: (cell type enhanced, 110.6 nCPM)
- LRRC19: (cell type enhanced, 27.5 nCPM)
- LRRC37A2 (leucine rich repeat containing 37 member A2): (cell type enhanced, 25.4 nCPM)
- LRRC37A3: (cell type enhanced, 141.5 nCPM)
- LRRC61: (cell type enhanced, 6.9 nCPM)
- LRRC75B: (cell type enhanced, 53.5 nCPM)
- LRRD1: (cell type enhanced, 1.6 nCPM)
- LSM14A (LSM14A mRNA processing body assembly factor): (cell type enhanced, 209.1 nCPM)
- LSMEM1: (cell type enhanced, 9.8 nCPM)
- LTB4R: (cell type enhanced, 8.3 nCPM)
- LYG1: (cell type enhanced, 14.1 nCPM)
- LYPD8: (cell type enhanced, 4.5 nCPM)
- LZTR1: (cell type enhanced, 23.0 nCPM)
- MAD1L1 (mitotic arrest deficient 1 like 1): (cell type enhanced, 63.5 nCPM)
- MAML1: (cell type enhanced, 37.0 nCPM)
- MAP3K21 (mitogen-activated protein kinase kinase kinase 21): (cell type enhanced, 107.3 nCPM)
- MAPT: (group enriched, 158.5 nCPM)
- MARCOL: (cell type enhanced, 12.9 nCPM)
- MARF1: (cell type enhanced, 50.5 nCPM)
- MAST4: (cell type enhanced, 1393.1 nCPM)
- MAZ: (cell type enhanced, 10.4 nCPM)
- MC1R: (cell type enhanced, 4.1 nCPM)
- MCF2L: (cell type enhanced, 382.7 nCPM)
- MCM8: (cell type enhanced, 14.5 nCPM)
- MCRIP1: (cell type enhanced, 25.5 nCPM)
- MDC1: (cell type enhanced, 19.9 nCPM)
- MED18: (cell type enhanced, 2.5 nCPM)
- MED20: (cell type enhanced, 4.6 nCPM)
- MED22: (cell type enhanced, 7.4 nCPM)
- MEI4: (cell type enhanced, 68.7 nCPM)
- METTL9: (cell type enhanced, 107.3 nCPM)
- MFHAS1: (cell type enhanced, 179.9 nCPM)
- MGAM: (cell type enhanced, 295.0 nCPM)
- MGAM2: (cell type enhanced, 15.0 nCPM)
- MGAT4B (alpha-1,3-mannosyl-glycoprotein 4-beta-N-acetylglucosaminyltransferase B): (cell type enhanced, 15.0 nCPM)
- MIA2: (cell type enhanced, 367.0 nCPM)
- MICA: (cell type enhanced, 23.0 nCPM)
- MICAL3: (cell type enhanced, 365.9 nCPM)
- MIEF2: (cell type enhanced, 4.9 nCPM)
- MIOX: (cell type enriched, 498.0 nCPM)
- MLLT6: (cell type enhanced, 65.4 nCPM)
- MLXIP: (cell type enhanced, 86.7 nCPM)
- MLXIPL: (cell type enhanced, 193.1 nCPM)
- MME: (cell type enhanced, 929.1 nCPM)
- MMP11: (cell type enhanced, 2.7 nCPM)
- MOSMO: (cell type enhanced, 68.9 nCPM)
- MRM1: (cell type enhanced, 6.9 nCPM)
- MRM2: (cell type enhanced, 5.6 nCPM)
- MRNIP: (cell type enhanced, 31.4 nCPM)
- MRO: (cell type enhanced, 30.0 nCPM)
- MROH2A: (cell type enhanced, 10.8 nCPM)
- MROH6: (cell type enhanced, 5.4 nCPM)
- MRPL45: (cell type enhanced, 29.0 nCPM)
- MRPS18B: (cell type enhanced, 14.5 nCPM)
- MSRA: (cell type enhanced, 784.7 nCPM)
- MT1HL1: (cell type enhanced, 1.7 nCPM)
- MTARC1 (mitochondrial amidoxime reducing component 1): (cell type enhanced, 30.5 nCPM)
